# CARTAZOLATE

Organism: Homo sapiens
Source: Probes & Drugs

Targets (4):
- ADORA1 (adenosine A1 receptor): biochemical pActivity 6.45
- ADORA2A (adenosine A2a receptor): biochemical pActivity 5.65
- PDE4B (phosphodiesterase 4B): cellular pActivity 6.7
- PDE5A (phosphodiesterase 5A): inhibitor; biochemical pActivity 6.75
